Transcription factor: ZNF780B (zinc finger protein 780B)
Species: Homo sapiens
Database: ChEA3 tissue library, colon
Content: genes co-expressed with the factor in samples of this tissue

Co-expressed genes (300):
BRWD1, N4BP2L2, PPIP5K2, SHPRH, LRIG2, ZBTB37, RICTOR, SMAD2, PIAS2, USP33, RP11-124L9.2, CCDC66, TBC1D32, MYO9A, ATM, INTS6, UBN2, ICE2, PIK3C3, SBF2, SMG1, KRABD5, POLK, TRPM7, LCORL,
ZNF788P, DLEU1, ANGEL2, NRDE2, ZNF765, GPALPP1, MPV17L, BAZ2B, AGO3, ZNF431, NF1, PUS7L, PCNX4, MED28, FSIP2, CCDC171, ZFP14, SCAI, TYW5, DGKH, STK3, ZNF519, LRCH3, ARIH1, ZC3H6,
CSPG4P12, ZNF252P, PFN1P2, ZNF594, RABGAP1L, ZNF264, CNOT2, ORC2, CCDC125, ZNF562, TRIM13, ZNF283, SFT2D2, CPLANE1, ZNF776, MGA, VPS8, USP34, CENPC, FER, TEX9, MMS22L, FNTA, HERC4, TMEM182,
ZNF766, DDHD1, ODF2L, RUFY2, KIAA1328, ZNF814, ICA1L, ZNF280D, TMEM106B, LYRM7, DZIP3, ZNF714, ZFYVE16, GK5, TMEM212, FRK, RP11-10O17.1, FBXO22, TMEM161B, USP49, THADA, CFAP54, DNAJC10, VPS13B, MRE11,
ATP9B, ADAMTSL3, SLC60A2, HELB, ZNF619, KCNB1, ALG10B, AFG2A, ZNF621, ATP6V0A2, MDM4, STXBP4, ORC4, KPNA5, CEP44, TFDP2, FBXL4, RALGAPA1, ZNF169, VPS13A, ZGRF1, DPY19L2P2, EYS, LRP2BP, ABRAXAS1,
YIPF4, THAP6, RP11-646I6.3, KIAA1958, THUMPD1, RP11-1023L17.1, ZNF587, TUT4, ASB3, MIPOL1, SYNE2, RPAP2, UGGT2, PLEKHA5, AL023806.1, CLASP2, NHLRC2, FBXL20, METTL8, MON2, DBT, MLANA, ZFYVE26, MAB21L3, ZNF708,
SMG1P1, RANBP17, RAB21, ZNF557, XRCC2, MAPKAPK5, ZNF670-ZNF695, ZNF506, NPHP3, DMAC2L, S100PBP, GATAD1, ZNF37BP, SPG11, CEP162, ARID1B, ZNF8, LRRC37A2, GPR82, GEN1, ZNF451, ZNF121, MKLN1, CEP295, MAP3K13,
ZNF891, SOD2, ALMS1, YAF2, MORC4, ZSCAN30, NEDD4, SCAND2P, ZNF527, SCAF11, INSYN2A, CYSLTR1, GTF2IRD2, TMEM45A, POU5F2, SPP2, ATR, ZNF419, ZNF674, IREB2, BMPR1A, GOLGA8R, RPGRIP1L, RPS6KA5, FAM228B,
LRRC37A4P, GPR22, ZNF207, KCTD18, SIRT5, AC004813.1, ZNF587B, PTPN4, RP11-33B1.1, CEP97, LRBA, ZC3H14, ZCCHC4, RRN3P1, GTPBP10, DNAJB14, COL6A6, ZNF117, RAPGEF6, HYCC2, AQR, TMEM68, RAD51D, WDPCP, DNAH6,
SPICE1, DNAH7, PDE12, ALPK1, SMG1P3, CATSPER2, BLOC1S6, ZNF675, USP8, ASTN2, DMXL2, FAM227A, SMIM8, FTO, ARID2, PAPOLG, ZNF26, TTN, ZNF713, BCAS3, CAPS2, ZNF44, ZBTB8A, PHF3, ZNF37A,
CLN5, ZNF605, METTL21A, ZNF292, MTO1, ZNF445, FAM241A, ZNF470, INTU, KCNC4, PDE6A, ZNF440, MPHOSPH9, GABPB2, BDP1, ARSG, MCPH1, HTN3, BIRC6, WDR31, SCLT1, ARHGAP11B, EXOSC6, CFLAR, RP11-453N18.1,
PHF20L1, PDZD9, KDM5A, ZNF136, OLA1P3, CYP20A1, RP11-586D19.1, KAT7, PCNX2, USP15, RP11-47I22.4, RP11-307A17.2, PPP1R9A, CEP135, TRAPPC2, CEP192, ARAP2, SLC13A4, CYB5R5, ZNF101, ZNF559, SUZ12P1, AVL9, SCAPER, SLC35E3
